# peroxisomal membrane

Organism: Arabidopsis thaliana
Source: Gene Ontology annotations
Aspect: cellular component
Evidence codes: EXP inferred from experiment; IBA biological aspect of ancestor; IDA direct assay; IEA electronic annotation; ISS sequence or structural similarity

The lipid bilayer surrounding a peroxisome.

Genes annotated directly (26):
- GPT1 (glucose 6-phosphate/phosphate translocator 1): located in, EXP PMID:32111666; IEA
- PXN (Mitochondrial substrate carrier family protein): located in, IDA PMID:11522909
- DAL1 (E3 Ubiquitin ligase family protein): located in, IDA PMID:27799549
- CPK1 (calcium dependent protein kinase 1): located in, IDA PMID:12913141; IEA
- PEX6 (peroxin 6): is active in, IBA | located in, EXP PMID:21487094; IEA
- PEX11D (peroxin 11D): is active in, IBA | located in, IDA PMID:17220199; IEA
- PMP22 (Peroxisomal membrane 22 kDa (Mpv17/PMP22) family protein): located in, IDA PMID:10318708; IEA
- MDAR4 (monodehydroascorbate reductase 4): located in, IDA PMID:16146528; IEA
- APEM9 (3-phosphoinositide-dependent protein kinase-1): located in, EXP PMID:21487094; IEA
- PEX1 (peroxisome 1): is active in, IBA | located in, EXP PMID:21487094; IEA
- PEX12 (peroxin-12): is active in, IBA | located in, IDA PMID:16813573; IEA; ISS
- PEX11B (peroxin 11B): is active in, IBA | located in, IDA PMID:17220199; IEA
- PEX13 (peroxin 13): is active in, IBA | located in, IDA PMID:16813573; IEA
- PEX4 (peroxin4): located in, IDA PMID:35595097; IEA
- PEX14 (peroxin 14): is active in, IBA | located in, EXP PMID:11060021; IEA
- PEX11A (peroxin 11A): is active in, IBA | located in, IDA PMID:17220199; IEA
- APX3 (ascorbate peroxidase 3): located in, EXP PMID:20215589; IEA; ISS PMID:9290648
- PEX10 (peroxin 10): is active in, IBA | located in, EXP PMID:14576288; EXP PMID:16169966; IEA
- HMG1 (hydroxy methylglutaryl CoA reductase 1): is active in, IBA
- ABCD1 (peroxisomal ABC transporter 1): is active in, IBA | located in, EXP PMID:12065405; IEA
- PEX11E (peroxin 11E): is active in, IBA | located in, IDA PMID:17220199; IEA
- AT1G73970 (obscurin-like protein): located in, IDA PMID:40577590
- HMG2 (3-hydroxy-3-methylglutaryl-CoA reductase 2): is active in, IBA
- PEX11C (peroxin 11c): is active in, IBA | located in, IDA PMID:17220199; IEA
- PEX5 (peroxin 5): is active in, IBA
- PMD1 (Tropomyosin-like protein): located in, IDA PMID:22147290; IEA

Genes annotated directly: located in, IEA (7):
- NUDT11 (nudix hydrolase homolog 11)
- APX5 (ascorbate peroxidase 5)
- AT1G71870 (MATE efflux family protein)
- PEX22 (peroxin 22)
- AAE14 (acyl-activating enzyme 14)
- ACBP2 (acyl-CoA binding protein 2)
- TED3 (Pex2/Pex12 N-terminal domain-containing protein / zinc finger (C3HC4-type RING finger) family protein)

Genes annotated directly: is active in, IBA | located in, IEA (9):
BIGYIN, PEX19-1, PEX19-2, PNC1, FIS1B, PEX3, PEX3-1, PNC2, SSE1

Further genes annotated to more specific terms (1):
LACS6

Identifier: GO:0005778
Synonyms: peroxisome membrane
Parent terms: is a microbody membrane; part of peroxisome
Child terms with annotated genes: glyoxysomal membrane (4)
